Panel: Prepair 1000+ (part 3 of 6)
Species: Homo sapiens
Database: PanelApp Australia gene panels (green: diagnostic grade; amber: borderline; red: low evidence)
Description: This panel was originally developed as part of the Australian Reproductive Genetic Carrier Screening Research Project, also known as Mackenzie’s Mission (Kirk et al 2020; PMID: 32678339). It has been further revised by Victorian Clinical Genetics Services based on research findings and experience of the clinical and laboratory teams. Genes included are associated with conditions that have an onset in childhood, are able to be screened using existing technology, have a severe impact on the affected individual, and have limited and/or burdensome treatment. Genes associated with treatable conditions are only included if the conditions are not covered by newborn screening in Australia. Please note only Green genes are analysed and reported.
Parent terms: is a Screening

Genes on the panel, continued:
- AAAS: green, (biallelic; Achalasia-addisonianism-alacrimia syndrome, 231550 (3)) PMID:29255950
- SDHAF1: green, (biallelic; Mitochondrial complex II deficiency, nuclear type 2, MIM#619166) PMID:19465911 PMID:22995659
- SPR: green, (biallelic; Dystonia, dopa-responsive, due to sepiapterin reductase deficiency MIM#612716) PMID:22522443 PMID:26131547
- ATRX: green, (x-linked; ATR-X-related syndrome MONDO:0016980) PMID:16813605 PMID:16955409
- POLR1C: green, (biallelic; Leukodystrophy, hypomyelinating, 11 MIM#616494; Treacher Collins syndrome 3 MIM#248390) PMID:26151409 PMID:21131976
- ERCC6L2: green, (biallelic; Bone marrow failure syndrome 2, 615715 (3)) PMID:37696499 PMID:29987015
- EXTL3: green, (biallelic; Immunoskeletal dysplasia with neurodevelopmental abnormalities, MIM#617425) PMID:28132690 PMID:28148688
- WNK1: green, (biallelic; Neuropathy, hereditary sensory and autonomic, type II MIM#201300) PMID:15060842 PMID:15911806
- HBA2 (hemoglobin subunit alpha 2): red, (biallelic; Erythrocytosis 7, MIM# 617981; Heinz body anaemia, MIM# 140700) PMID:21345100 PMID:12393486
- ACO2: green, (biallelic; Infantile cerebellar-retinal degeneration, 614559 (3))
- IL7R: green, (biallelic; severe combined immunodeficiency 104 MIM#608971)
- ABCA3: green, (biallelic; Surfactant metabolism dysfunction, pulmonary, 3, 610921 (3)) PMID:15044640
- TYR: green, (biallelic; Oculocutaneous albinism type 1 (MONDO:0018135); Albinism, oculocutaneous, type IA, MIM#203100) PMID:30868138 PMID:37053367
- NUP107: green, (biallelic; Galloway-Mowat syndrome 7, MIM#618348; Nephrotic syndrome, type 11, MIM#616730) PMID:28280135 PMID:28117080
- COQ8A: green, (biallelic; Coenzyme Q10 deficiency, primary, 4, 612016 (3)) PMID:32337771
- MEGF8: green, (biallelic; Carpenter syndrome 2, 614976 (3)) PMID:23063620 PMID:38760421
- NPHP4: green, (biallelic; Nephronophthisis 4 MONDO:0011752; Nephronophthisis 4 MIM#606966) PMID:12244321 PMID:12205563
- TTPA: green, (biallelic; Ataxia with isolated vitamin E deficiency, 277460 (3)) PMID:27604308 PMID:7719340
- NDUFAF2: green, (biallelic; Mitochondrial complex I deficiency, nuclear type 10, MIM#618233) PMID:38419071
- SMPD1: green, (biallelic; Niemann-Pick disease, type A, 257200; Niemann-Pick disease, type B, 607616) PMID:26499107
- SUOX: green, (biallelic; Sulfite oxidase deficiency MIM#272300) PMID:9428520 PMID:15952210
- MTTP: green, (biallelic; Abetalipoproteinemia MIM#200100) PMID:17275380 PMID:34078172
- LRP4: green, (biallelic; Cenani-Lenz syndactyly syndrome, MIM #212780) PMID:23636941 PMID:20381006
- GBA1: amber, (biallelic; Gaucher disease, perinatal lethal, 608013 (3)) PMID:28727984
- ALG3: green, (biallelic; Congenital disorder of glycosylation, type Id, 601110 (3)) PMID:31067009 PMID:10581255
- SUMF1: green, (biallelic; Multiple sulfatase deficiency, MIM#272200) PMID:30896912
- XYLT1: green, (biallelic; Desbuquois dysplasia 2, MIM#615777) PMID:30554721 PMID:24581741
- PEPD: green, (biallelic; Prolidase deficiency, MIM# 170100) PMID:32455636 PMID:19308961
- CRTAP (cartilage associated protein): green, (biallelic; Osteogenesis imperfecta, type VII, 610682 (3)) PMID:21955071 PMID:19846465
- CLPB: green, (biallelic; 3-methylglutaconic aciduria, type VIIB, autosomal recessive (MIM#616271)) PMID:34140661
- MC2R: green, (biallelic; Glucocorticoid deficiency, due to ACTH unresponsiveness, MIM #202200) PMID:38796770 PMID:8094489
- ANTXR1 (ANTXR cell adhesion molecule 1): green, (biallelic; GAPO syndrome (MIM#230740))
- EDAR: green, (biallelic; autosomal recessive hypohidrotic ectodermal dysplasia MONDO:0016619) PMID:10431241 PMID:16435307
- FOLR1: green, (biallelic; Neurodegeneration due to cerebral folate transport deficiency, MIM#613068) PMID:19732866 PMID:30420205
- CD27: green, (biallelic; Lymphoproliferative syndrome 2, MIM# 615122) PMID:22197273 PMID:22801960
- DOCK2: green, (biallelic; Immunodeficiency 40, 616433 (3)) PMID:26083206 PMID:29204803
- CEP290: green, (biallelic; Joubert syndrome 5, 610188 (3)) PMID:17345604 PMID:16909394
- UGT1A1: green, (biallelic; Bilirubin UDP-glucuronosyltransferase 1 deficiency (Disorders of bile acid metabolism and transport); Crigler-Najjar syndrome, type I MIM#218800) PMID:12983120 PMID:37585628
- FOXP3: green, (x-linked; Immunodysregulation, polyendocrinopathy, and enteropathy, X-linked, 304790 (3)) PMID:11295725 PMID:11137993
- SCARF2: green, (biallelic; Van den Ende-Gupta syndrome, MIM#600920) PMID:23808541 PMID:33783941
- CTPS1: green, (biallelic; Immunodeficiency 24, 615897 (3)) PMID:24870241
- SLC5A7: green, (biallelic; Myasthenic syndrome, congenital, 20, presynaptic, MIM# 617143) PMID:27569547 PMID:33250374
- HPSE2: green, (biallelic; Urofacial syndrome 1 MIM#236730) PMID:25145936 PMID:23313374
- SLC4A1: green, (biallelic; Distal renal tubular acidosis 4 with haemolytic anaemia, MIM# 611590) PMID:31600044 PMID:10926824
- NCF1: amber, (biallelic; Chronic granulomatous disease 1, autosomal recessive (MIM#233700)) PMID:30651282 PMID:23688784
- BRIP1: red, (biallelic; Fanconi Anaemia, complementation group J, MIM# 609054) PMID:16116423
- TRPM6: green, (biallelic; Hypomagnesemia 1, intestinal, 602014 (3)) PMID:35903165 PMID:18818955
- TTC19: green, (biallelic; Mitochondrial complex III deficiency, nuclear type 2 MIM#615157) PMID:21278747 PMID:23532514
- VPS11: green, (biallelic; Leukodystrophy, hypomyelinating, 12, 616683 (3), Autosomal recessive) PMID:26307567 PMID:26307567
- TOE1: green, (biallelic; Pontocerebellar hypoplasia, type 7 MIM#614969) PMID:28092684 PMID:36738896
- SLC25A46: green, (biallelic; Neuropathy, hereditary motor and sensory, type VIB (MIM# 616505); Pontocerebellar hypoplasia, type 1E (MIM# 619303)) PMID:26168012 PMID:27543974
- PHF6: green, (x-linked; Borjeson-Forssman-Lehmann syndrome, MIM# 301900)
- TCAP: green, (biallelic; Muscular dystrophy, limb-girdle, autosomal recessive 7, MIM#601954) PMID:37216648 PMID:25724973
- UNC13D: green, (biallelic; Haemophagocytic lymphohistiocytosis, familial, 3, MIM#608898) PMID:16825436 PMID:17993578
- GLB1: green, (biallelic; GM1-gangliosidosis, type I MIM#230500; GM1-gangliosidosis, type II MIM#230600) PMID:34539759 PMID:24156116
- BBS7: green, (biallelic; Bardet-Biedl syndrome 7, MIM# 615984; MONDO:0014435) PMID:12567324 PMID:21937992
- FBP1: green, (biallelic; Fructose-1,6-bisphosphatase deficiency, 229700 (3)) PMID:29370874 PMID:31804789
- NHS: green, (x-linked; Nance-Horan syndrome MIM#302350) PMID:31755796 PMID:25266737
- CHRNE: green, (biallelic; Myasthenic syndrome, congenital, 4A, slow-channel MIM#605809; Myasthenic syndrome, congenital, 4B, fast-channel MIM#616324)
- GNAT2: green, (biallelic; Achromatopsia 4 MIM#613856) PMID:32203983 PMID:17251445
- MAN1B1: green, (biallelic; Rafiq syndrome, MIM# 614202) PMID:21763484 PMID:26279649
- SLC25A38: green, (biallelic; Anaemia, sideroblastic, 1, MIM #300751) PMID:34298585 PMID:19412178
- ACOX1: green, (biallelic; Peroxisomal acyl-CoA oxidase deficiency, 264470 (3)) PMID:32169171 PMID:17458872
- C12orf57: green, (biallelic; Temtamy syndrome, MIM # 218340) PMID:23453666 PMID:29383837
- WRN: green, (biallelic; Werner syndrome, MIM#277700) PMID:8968742 PMID:20301687
- BRWD3: green, (x-linked; Intellectual developmental disorder, X-linked 93 MIM#300659) PMID:17668385 PMID:30628072
- FKRP: green, (biallelic; Myopathy caused by variation in FKRP MONDO:0700066) PMID:38277301 PMID:11592034
- WAS: green, (x-linked; Neutropenia, severe congenital, X-linked, MIM#300299; Thrombocytopenia, X-linked, MIM#313900) PMID:12969986 PMID:23689198
- HSD3B7: green, (biallelic; Bile acid synthesis defect, congenital, 1 MIM#607765) PMID:27604308
- LAMC2: green, (biallelic; Epidermolysis bullosa, junctional 3B, severe MIM #619786; Epidermolysis bullosa, junctional 3A, intermediate MIM #619785) PMID:32017015 PMID:11810295
- TMCO1 (transmembrane and coiled-coil domains 1): green, (biallelic; Craniofacial dysmorphism, skeletal anomalies, and impaired intellectual development 1, MIM#213980) PMID:24194475 PMID:20018682
- MCCC2 (methylcrotonyl-CoA carboxylase subunit 2): red, (biallelic; 3-Methylcrotonyl-CoA carboxylase 2 deficiency (MIM#210210))
- ZFYVE26: green, (biallelic; Spastic paraplegia 15, autosomal recessive, 270700 (3)) PMID:34057829 PMID:33033739
- GHR: green, (biallelic; Laron dwarfism, MIM#262500) PMID:37474955 PMID:20583548
- EIF2AK4: green, (biallelic; Pulmonary venoocclusive disease 2, 234810 (3)) PMID:24135949 PMID:24292273
- CNTNAP1: green, (biallelic; Lethal congenital contracture syndrome 7, MIM # 616286; Hypomyelinating neuropathy, congenital, 3, MIM # 618186) PMID:28374019 PMID:29511323
- RBCK1: green, (biallelic; Polyglucosan body myopathy 1 with or without immunodeficiency, MIM #615895) PMID:23104095 PMID:23798481
- TBCE: green, (biallelic; Encephalopathy, progressive, with amyotrophy and optic atrophy MIM#617207; Hypoparathyroidism-retardation-dysmorphism syndrome MIM#241410)
- DNAI1 (dynein axonemal intermediate chain 1): green, (biallelic; Ciliary dyskinesia, primary, 1, with or without situs inversus, MIM#244400) PMID:10577904 PMID:11231901
- HPS4: green, (biallelic; Hermansky-Pudlak syndrome 4, MIM #614073) PMID:12664304 PMID:11836498
- UBE2A: green, (x-linked; Intellectual developmental disorder, X-linked syndromic, Nascimento type, MIM #300860) PMID:16909393 PMID:24053514
- TMEM165: green, (biallelic; Congenital disorder of glycosylation, type IIk, MIM#614727) PMID:22683087 PMID:28323990
- GUCY1A1: green, (biallelic; Moyamoya 6 with achalasia, 615750 (3)) PMID:36941667
- GUSB: green, (biallelic; Mucopolysaccharidosis VII, MIM# 253220) PMID:31661765 PMID:32063397
- GPC6: green, (biallelic; Omodysplasia 1, 258315 (3)) PMID:19481194 PMID:32655339
- FOXRED1 (FAD dependent oxidoreductase domain containing 1): green, (biallelic; Mitochondrial complex I deficiency, nuclear type 19, MIM# 618241) PMID:33613441 PMID:20858599
- TMEM138: green, (biallelic; Joubert syndrome 16, MIM#614465) PMID:22282472 PMID:34354814
- POU1F1: green, (biallelic; Pituitary hormone deficiency, combined or isolated, 1, MIM#613038) PMID:1472057 PMID:15928241
- TNFRSF11B: green, (biallelic; Paget disease of bone 5, juvenile-onset MIM#239000) PMID:25108083 PMID:34166796
- MCM4: red, (biallelic; Immunodeficiency 54, MIM# 609981) PMID:22354167 PMID:22354170
- FGG: green, (biallelic; Afibrinogenemia, congenital, 202400 (3)) PMID:34196169
- CPLANE1: green, (biallelic; Joubert syndrome 17, MIM# 614615; Orofaciodigital syndrome VI, MIM# 277170) PMID:22425360 PMID:24178751
- MID1 (midline 1): green, (x-linked; Opitz GBBB syndrome MIM#300000; MONDO:0017138) PMID:20301502 PMID:9354791
- ELAC2: green, (biallelic; Combined oxidative phosphorylation deficiency 17, MIM#615440) PMID:23849775 PMID:31045291
- BUB1B: green, (biallelic; Mosaic variegated aneuploidy syndrome 1, MIM# 257300) PMID:18548531
- TSEN54: green, (biallelic; Pontocerebellar hypoplasia type 2A (MIM#277470); Pontocerebellar hypoplasia type 4 (MIM#225753)) PMID:20952379
- LRSAM1: amber, (biallelic; Charcot-Marie-Toothe disease, axonal, type 2P, 614436 (3)) PMID:38330802 PMID:33568173
- ST3GAL5: green, (biallelic; Salt and pepper developmental regression syndrome, MIM# 609056) PMID:30691927 PMID:27232954
- IL2RG: green, (x-linked; Severe combined immunodeficiency, X-linked, 300400 (3))
- ADGRV1: green, (biallelic; Usher syndrome, type 2C, MIM# 605472) PMID:19357117
- MCFD2: green, (biallelic; Factor V and factor VIII, combined deficiency of MIM#613625) PMID:12717434 PMID:17610559
- CASQ2: green, (biallelic; Ventricular tachycardia, catecholaminergic polymorphic, 2, 611938 (3)) PMID:34012068
- RECQL4: green, (biallelic; Baller-Gerold syndrome, MIM# 218600; RAPADILINO syndrome, MIM# 266280) PMID:39315607 PMID:39324487
- FYCO1: green, (biallelic; Cataract 18, MIM#610019)
- FTCD: red, (biallelic; Glutamate formiminotransferase deficiency (MIM#229100))
- C5: green, (biallelic; C5 deficiency, 609536 (3)) PMID:23743184 PMID:23371790
- COL11A1: green, (biallelic; Fibrochondrogenesis 1, 228520 (3)) PMID:21035103 PMID:32427345
- TMEM67: green, (biallelic; COACH syndrome 1 MIM#216360; Joubert syndrome 6 MIM#610688) PMID:29891882 PMID:20232449
- WDR19: green, (biallelic; Nephronophthisis 13, MIM# 614377; Senior-Loken syndrome 8, MIM# 616307) PMID:38163131 PMID:22019273
- TNFSF11: green, (biallelic; Osteopetrosis, autosomal recessive 2, MIM#259710) PMID:17632511 PMID:36031188
- DPH1: green, (biallelic; Developmental delay with short stature, dysmorphic features, and sparse hair, 616901 (3), Autosomal recessive) PMID:39166428 PMID:33704902
- AGTR1: green, (biallelic; Renal tubular dysgenesis MIM#267430) PMID:16116425 PMID:22095942
- SLC26A4: red, (biallelic; Deafness, autosomal recessive 4, with enlarged vestibular aqueduct (MIM#600791); Pendred syndrome (MIM#274600)) PMID:24599119
- ASCC1: green, (biallelic; Spinal muscular atrophy with congenital bone fractures 2, MIM#616867; spinal muscular atrophy with congenital bone fractures 2 MONDO:0014807) PMID:30327447 PMID:12077347
- CSPP1: green, (biallelic; Joubert syndrome 21 MIM#615636; MONDO:0014288) PMID:24360808 PMID:24360803
- RSPH4A: green, (biallelic; Ciliary dyskinesia, primary, 11, MIM# 612649) PMID:19200523 PMID:23993197
- FGA: green, (biallelic; Afibrinogenemia, congenital, 202400 (3))
- PCCA: green, (biallelic; Propionicacidemia, MIM#606054) PMID:17966092 PMID:10101253
- MFSD8: green, (biallelic; Ceroid lipofuscinosis, neuronal, 7, MIM# 610951) PMID:17564970 PMID:19201763
- ALDH1A3: green, (biallelic; Microphthalmia, isolated 8, 615113 (3)) PMID:23312594 PMID:30200890
- CNGB3: green, (biallelic; Macular degeneration, juvenile, 248200 (3)) PMID:17265047 PMID:28795510
- RBM8A: amber, (biallelic; Thrombocytopenia-absent radius syndrome MIM#274000) PMID:22366785 PMID:17236129
- CYBA: green, (biallelic; Chronic granulomatous disease 4 MIM#233690)
- IFT122: green, (biallelic; Cranioectodermal dysplasia 1, 218330 (3)) PMID:20817137 PMID:20493458
- FERMT3: green, (biallelic; Leukocyte adhesion deficiency, type III, 612840 (3)) PMID:19234460 PMID:19064721
- VMA21: green, (x-linked; Myopathy, X-linked, with excessive autophagy MIM#310440) PMID:27916343 PMID:25809233
- RNU4ATAC (RNA, U4atac small nuclear): green, (biallelic; RNU4ATAC spectrum disorder MONDO:0100558) PMID:36795902 PMID:26522830
- BBS12: green, (biallelic; Bardet-Biedl syndrome 12, 615989 (3))
- DOK7 (docking protein 7): green, (biallelic; Myasthenic syndrome, congenital, 10, MIM# 254300; Fetal akinesia deformation sequence 3, MIM# 618389) PMID:16917026 PMID:18626973
- KIF1C: green, (biallelic; Spastic ataxia 2, autosomal recessive, MIM#611302) PMID:24319291 PMID:17273843
- OTC: green, (x-linked; Ornithine transcarbamylase deficiency, MIM# 311250) PMID:26059767 PMID:31441224
- PNP: green, (biallelic; Immunodeficiency due to purine nucleoside phosphorylase deficiency, MIM# 613179) PMID:3029074 PMID:1384322
- BBS9: green, (biallelic; Bardet-Biedl syndrome 9 MIM#615986) PMID:33771153 PMID:31283077
- AGA: green, (biallelic; Aspartylglucosaminuria, 208400 (3)) PMID:1703489 PMID:1904874
- DONSON: green, (biallelic; Microcephaly-micromelia syndrome (MIM#251230); Microcephaly, short stature, and limb abnormalities (MIM#617604)) PMID:31191207 PMID:29760432
- GP9: red, (biallelic; Bernard-Soulier syndrome, type C	(MIM#231200)) PMID:8049428 PMID:33553065
- CLPP: green, (biallelic; Perrault syndrome 3, 614129 (3)) PMID:23541340 PMID:27087618
- AMPD2: green, (biallelic; Pontocerebellar hypoplasia, type 9, 615809 (3)) PMID:23911318 PMID:29463858
- BRF1: green, (biallelic; Cerebellofaciodental syndrome, MIM# 616202; Cerebellar-facial-dental syndrome MONDO:0014529) PMID:25561519 PMID:25561519
- TYK2: green, (biallelic; Immunodeficiency 35, MIM #611521) PMID:17088085 PMID:26304966
- CTNS (cystinosin, lysosomal cystine transporter): green, (biallelic; Cystinosis, nephropathic MIM#219800; Cystinosis, late-onset juvenile or adolescent nephropathic MIM#219900) PMID:26523297 PMID:20301574
- BMPR1B: green, (biallelic; Acromesomelic dysplasia 3, MIM# 609441) PMID:15805157 PMID:24129431
- PIEZO1: green, (biallelic; Lymphatic malformation 6, MIM#616843)
- PIGO: green, (biallelic; Hyperphosphatasia with impaired intellectual development syndrome 2, MIM#614749) PMID:22683086 PMID:24417746
- UMPS: green, (biallelic; Orotic aciduria, MIM#258900) PMID:28205048 PMID:33489760
- C8B: red, (biallelic; C8 deficiency, type II (MIM#613789)) PMID:8098723 PMID:33563058
- DMD: green, (x-linked; Becker muscular dystrophy MIM#300376; Duchenne muscular dystrophy MIM#310200) PMID:20301298
- MPZ (myelin protein zero): green, (biallelic; Dejerine-Sottas disease, 145900 (3)) PMID:30239779 PMID:8816708
- SBDS: green, (biallelic; Shwachman-Diamond syndrome, MIM#260400) PMID:12496757 PMID:32412173
- FANCB: green, (x-linked; Fanconi anemia, complementation group B, 300514 (3))
- NPHS1: green, (biallelic; Nephrotic syndrome, type 1, MIM# 256300) PMID:32467597 PMID:10972661
- PROS1: green, (biallelic; Thrombophilia 5 due to protein S deficiency, autosomal recessive #614514)
- ADA: green, (biallelic; Severe combined immunodeficiency due to ADA deficiency MIM#102700; Adenosine deaminase deficiency, partial MIM#102700) PMID:20301656 PMID:8673127
- FAH: green, (biallelic; Tyrosinemia, type I, 276700 (3)) PMID:8253378 PMID:1401056
- RMND1: green, (biallelic; Combined oxidative phosphorylation deficiency 11, MIM#614922) PMID:27412952
- KRT10 (keratin 10): green, (biallelic; Epidermolytic hyperkeratosis 2B, autosomal recessive MIM#620707; MONDO:0700245) PMID:16505000
- PIGA: green, (x-linked; Multiple congenital anomalies-hypotonia-seizures syndrome 2, MIM#300868; Neurodevelopmental disorder with epilepsy and hemochromatosis, MIM#301072) PMID:32452540
- ETHE1: green, (biallelic; Ethylmalonic encephalopathy, 602473 (3)) PMID:14732903 PMID:28933811
- SLC26A2: green, (biallelic; diastrophic dysplasia MONDO:0009107; multiple epiphyseal dysplasia MONDO:0016648) PMID:20301483 PMID:20301689
- IFT172: green, (biallelic; Bardet-Biedl syndrome 20 MIM#619471; Retinitis pigmentosa 71 MIM#616394) PMID:30761183 PMID:26763875
- CHM: red, (x-linked; Choroideremia (MIM#303100)) PMID:33110609 PMID:27820636
- IFT80: green, (biallelic; Short-rib thoracic dysplasia 2 with or without polydactyly, MIM# 611263; MONDO:0012644) PMID:17468754 PMID:19648123
- ITGA3: green, (biallelic; Interstitial lung disease, nephrotic syndrome, and epidermolysis bullosa, congenital, MIM# 614748) PMID:22512483 PMID:25810266
- MMUT: green, (biallelic; Methylmalonic aciduria, mut(0) type, MIM# 251000)
- PHGDH: green, (biallelic; Neu-Laxova syndrome 1 MIM#256520; Phosphoglycerate dehydrogenase deficiency MIM#601815) PMID:39638571 PMID:37964427
- SGSH: green, (biallelic; Mucopolysaccharidisis type IIIA (Sanfilippo A), MIM#252900) PMID:7493035 PMID:9158154
- DNAAF3: green, (biallelic; Ciliary dyskinesia, primary, 2, MIM#606763) PMID:22387996 PMID:32622824
- PLEC: green, (biallelic; Epidermolysis bullosa simplex 5D, generalized intermediate, autosomal recessive, MIM# 616487; Epidermolysis bullosa simplex 5B, with muscular dystrophy, MIM# 22) PMID:28447722 PMID:25556389
- DNAAF5: green, (biallelic; Ciliary dyskinesia, primary, 18, 614874 (3)) PMID:23040496 PMID:25232951
- DNAH11: green, (biallelic; Ciliary dyskinesia, primary, 7, with or without situs inversus, MIM#611884) PMID:12142464 PMID:18022865
- ALDOB: green, (biallelic; Fructose intolerance, hereditary, MIM# 229600) PMID:3083321
- DCHS1: green, (biallelic; Van Maldergem syndrome 1, 601390 (3)) PMID:27262615 PMID:22473091
- EIF2B2: green, (biallelic; Leukoencephalopathy with vanishing white matter 2, with or without ovarian failure, MIM #620312) PMID:14566705 PMID:21484434
- JAK3: green, (biallelic; SCID, autosomal recessive, T-negative/B-positive type, 600802 (3)) PMID:14615376 PMID:11668610
- SARS2: green, (biallelic; Hyperuricemia, pulmonary hypertension, renal failure, and alkalosis, 613845 (3)) PMID:24034276 PMID:21255763
- DNAAF11: green, (biallelic; Ciliary dyskinesia, primary, 19, 614935 (3)) PMID:23122589 PMID:23891469
- MBTPS2: green, (x-linked; IFAP syndrome with or without BRESHECK syndrome MIM#308205; Osteogenesis imperfecta, type XIX MIM#301014) PMID:19361614 PMID:27380894
- ABCC6: red, (biallelic; Pseudoxanthoma elasticum MIM#264800; Arterial calcification, generalized, of infancy, 2 MIM#614473)
- NALCN: green, (biallelic; Hypotonia, infantile, with psychomotor retardation and characteristic facies 1 (MIM#615419)) PMID:23749988 PMID:24075186
- SLC46A1: green, (biallelic; Folate malabsorption, hereditary, 229050 (3)) PMID:20301716
- MTRR (5-methyltetrahydrofolate-homocysteine methyltransferase reductase): green, (biallelic; Homocystinuria-megaloblastic anaemia, cbl E type, MIM #236270) PMID:20301503 PMID:12555939
- LRMDA: green, (biallelic; Albinism, oculocutaneous, type VII MIM#615179; MONDO:0014070) PMID:37053367 PMID:23395477
- BBS1: green, (biallelic; Bardet-Biedl syndrome 1, MIM# 209900) PMID:20177705 PMID:15637713
- SLC12A5: green, (biallelic; Developmental and epileptic encephalopathy 34 MIM#616645) PMID:26333769 PMID:27436767
- LONP1: green, (biallelic; CODAS syndrome, MIM#600373) PMID:31636596
- METTL23: green, (biallelic; Intellectual developmental disorder, autosomal recessive 44, MIM #615942) PMID:24501276 PMID:24626631
- HPRT1: green, (x-linked; Lesch-Nyhan syndrome, MIM#300322) PMID:20301328
- STUB1: green, (biallelic; Spinocerebellar ataxia, autosomal recessive 16 MIM#615768) PMID:24113144 PMID:24742043
- TBC1D20 (TBC1 domain family member 20): green, (biallelic; Martsolf syndrome; Warburg micro syndrome 4, MIM# 615663) PMID:32162791 PMID:24239381
- PMM2: green, (biallelic; Congenital disorder of glycosylation, type Ia, 212065 (3)) PMID:20301289
- HUWE1: green, (x-linked; Intellectual developmental disorder, X-linked syndromic, Turner type, MIM#309590) PMID:29180823 PMID:7943042
- KCNE1 (potassium voltage-gated channel subfamily E regulatory subunit 1): red, (biallelic; Jervell and Lange-Nielsen syndrome 2, MIM# 612347)
- HLCS: green, (biallelic; Holocarboxylase synthetase deficiency, 253270 (3)) PMID:16134170
- ALG9: green, (biallelic; Congenital disorder of glycosylation, type Il, 608776 (3)) PMID:28932688 PMID:25966638
- BTK: green, (x-linked; Agammaglobulinemia, X-linked 1 MIM#300755; Bruton-type agammaglobulinemia MONDO:0010421) PMID:8013627 PMID:7849697
- DSTYK: red, (biallelic; Spastic paraplegia 23, MIM# 270750) PMID:28157540 PMID:23862974
- DLAT: green, (biallelic; Leigh syndrome MONDO:0009723; Pyruvate dehydrogenase E2 deficiency MIM#245348) PMID:34138529 PMID:16049940
- GPT2: green, (biallelic; Neurodevelopmental disorder with microcephaly and spastic paraplegia, MIM# 616281) PMID:27601654 PMID:25758935
- AIRE: amber, (biallelic; Autoimmune polyendocrinopathy syndrome , type I, with or without reversible metaphyseal dysplasia (MIM#240300)) PMID:35521792 PMID:28323927
- WWOX: green, (biallelic; Spinocerebellar ataxia, autosomal recessive 12, MIM# 614322; Developmental and epileptic encephalopathy 28, MIM# 616211) PMID:33916893
- SERPINA1 (serpin family A member 1): red, (biallelic; Emphysema-cirrhosis, due to AAT deficiency, 613490 (3))
- IMPG2 (interphotoreceptor matrix proteoglycan 2): green, (biallelic; Retinitis pigmentosa 56, MIM #613801) PMID:20673862 PMID:32242237
- SLC45A2: green, (biallelic; Albinism, oculocutaneous, type IV, 606574 (3)) PMID:11574907 PMID:14722913
- SLC25A13: green, (biallelic; Citrullinemia, type II, neonatal-onset, 605814 (3)) PMID:20301360 PMID:21424115
- APC2: green, (biallelic; Cortical dysplasia, complex, with other brain malformations 10 MIM#618677; Intellectual developmental disorder, autosomal recessive 74 MIM#617169) PMID:31585108
- RAB39B (RAB39B, member RAS oncogene family): green, (x-linked; Intellectual developmental disorder, X-linked 72, MIM #300271) PMID:25434005 PMID:34761259
- KDM5C: green, (x-linked; Mental retardation, X-linked, syndromic, Claes-Jensen type, 300534 (3)) PMID:15586325 PMID:32279304
- AMT: green, (biallelic; Glycine encephalopathy, 605899 (3))
- MYMK: green, (biallelic; Carey-Fineman-Ziter syndrome, MIM#254940) PMID:28681861
- G6PD: red, (x-linked; Haemolytic anaemia, G6PD deficient (favism) (MIM#300908))
- CERS3: green, (biallelic; Ichthyosis, congenital, autosomal recessive 9, MIM# 615023; MONDO:0014010) PMID:23754960 PMID:23549421
- AFG2A: green, (biallelic; Neurodevelopmental disorder with hearing loss, seizures, and brain abnormalities, MIM# 616577) PMID:29343804 PMID:26299366
- OPA3: green, (biallelic; 3-methylglutaconic aciduria, type III MIM#258501; 3-methylglutaconic aciduria type 3 MONDO:0009787) PMID:31928268 PMID:39166438
- POLR3A: green, (biallelic; Leukodystrophy, hypomyelinating, 7, with or without oligodontia and/or hypogonadotropic hypogonadism, MIM# 607694; Wiedemann-Rautenstrauch syndrome, MIM# 264090) PMID:31637490 PMID:21855841
- OCRL: green, (x-linked; Dent disease 2 MIM#300555; Lowe syndrome MIM#309000) PMID:9199559 PMID:15627218
- CHRND: green, (biallelic; Multiple pterygium syndrome, lethal type MIM#253290; Myasthenic syndrome, congenital, 3B, fast-channel MIM#616322) PMID:30808424
- PDE6C: green, (biallelic; Cone dystrophy 4, 613093 (3)) PMID:33001157 PMID:34720973
- FKTN: green, (biallelic; Cardiomyopathy, dilated, 1X	MIM#611615; Muscular dystrophy-dystroglycanopathy (congenital with brain and eye anomalies), type A, 4MIM#253800) PMID:9690476 PMID:19017726
- FREM2: green, (biallelic; Fraser syndrome, 219000 (3)) PMID:15838507 PMID:8203166
- MTR: green, (biallelic; Homocystinuria-megaloblastic anaemia, cblG complementation type, MIM# 250940) PMID:8968736 PMID:8968737
- DYSF: green, (biallelic; Miyoshi muscular dystrophy 1 MIM#254130; MONDO:0024545) PMID:37762951 PMID:38540676
- AP4B1: green, (biallelic; Spastic paraplegia 47, autosomal recessive, 614066 (3)) PMID:21620353 PMID:22290197
- PDHX: green, (biallelic; Lacticacidemia due to PDX1 deficiency MIM#245349; Mitochondrial disease MONDO:0044970) PMID:20002125 PMID:34873726
- DIS3L2: green, (biallelic; Perlman syndrome MIM# 267000) PMID:22306653 PMID:28328139
- CHSY1: green, (biallelic; Temtamy preaxial brachydactyly syndrome, MIM# 605282) PMID:21129728 PMID:21129727
- LIPA: green, (biallelic; Wolman disease, MIM#620151; Cholesteryl ester storage disease, MIM#278000) PMID:28374935 PMID:11487567
- TMEM107: green, (biallelic; Orofaciodigital syndrome XVI, MIM#617563) PMID:26518474 PMID:26595381
- NDUFV2: green, (biallelic; Mitochondrial complex I deficiency, nuclear type 7, MIM#618229, MONDO:0044970) PMID:33811136 PMID:34405929
- CHMP1A (charged multivesicular body protein 1A): green, (biallelic; Pontocerebellar hypoplasia, type 8	MIM#614961) PMID:23023333 PMID:37789895
- CHKB: green, (biallelic; Muscular dystrophy, congenital, megaconial type, MIM#602541) PMID:21665002 PMID:23692895
- PLCE1: green, (biallelic; Nephrotic syndrome, type 3, 610725 (3)) PMID:17086182 PMID:18065803
- SLC6A3: green, (biallelic; Parkinsonism-dystonia, infantile, 613135 (3)) PMID:21112253 PMID:19478460
- DYNC2LI1: green, (biallelic; Short-rib thoracic dysplasia 15 with polydactyly, 617088 (3), Autosomal recessive) PMID:33030252
- EXOSC3: green, (biallelic; Pontocerebellar hypoplasia, type 1B, MIM# 614678) PMID:22544365 PMID:23284067
- RNASET2: green, (biallelic; Leukoencephalopathy, cystic, without megalencephaly MIM#612951) PMID:31349848 PMID:19525954
